Organism: Rattus norvegicus
Source: Rat Genome Database disease ontology annotations
Evidence codes: ISO sequence orthology

Genes annotated directly (1):
- Gsn (gelsolin): severity, ISO PMID:12654637

Further genes annotated to more specific terms (51):
- Bhmt (betaine-homocysteine S-methyltransferase)
- Cat (catalase)
- Ccl2 (C-C motif chemokine ligand 2)
- Ccn2 (cellular communication network factor 2)
- Cftr (CF transmembrane conductance regulator)
- Col4a1 (collagen type IV alpha 1 chain)
- Cx3cl1 (C-X3-C motif chemokine ligand 1)
- Cx3cr1 (C-X3-C motif chemokine receptor 1)
- Dab2ip (DAB2 interacting protein)
- Dnase1l3 (deoxyribonuclease 1L3)
- Edn1 (endothelin 1)
- Eif2s3 (eukaryotic translation initiation factor 2 subunit gamma)
- Epo (erythropoietin)
- F13a1 (coagulation factor XIII A1 chain)
- F2 (coagulation factor II, thrombin)
- F3 (coagulation factor III, tissue factor)
- F5 (coagulation factor V)
- Fga (fibrinogen alpha chain)
- Fgb (fibrinogen beta chain)
- Fgg (fibrinogen gamma chain)
- Fto (FTO, alpha-ketoglutarate dependent dioxygenase)
- Gc (vitamin D binding protein)
- Hp (haptoglobin)
- Hrg (histidine-rich glycoprotein)
- Htr4 (5-hydroxytryptamine receptor 4)
- Kcna1 (potassium voltage-gated channel subfamily A member 1)
- Klkb1 (kallikrein B1)
- Mertk (MER proto-oncogene, tyrosine kinase)
- Mfn2 (mitofusin 2)
- Mmp2 (matrix metallopeptidase 2)
- Mmp9 (matrix metallopeptidase 9)
- Mthfr (methylenetetrahydrofolate reductase)
- Mybpc3 (myosin binding protein C3)
- Nos3 (nitric oxide synthase 3)
- Nppb (natriuretic peptide B)
- Plat (plasminogen activator, tissue type)
- Plau (plasminogen activator, urokinase)
- Proc (protein C, inactivator of coagulation factors Va and VIIIa)
- Pros1 (protein S)
- RT1-Hb-ps1 (RT1 class II, locus Hb, pseudogene 1)
- Selenon (selenoprotein N)
- Serpinc1 (serpin family C member 1)
- Serpine1 (serpin family E member 1)
- Serpinf2 (serpin family F member 2)
- Smarcal1 (SNF2 related chromatin remodeling annealing helicase 1)
- Sptlc1 (serine palmitoyltransferase, long chain base subunit 1)
- Tbxa2r (thromboxane A2 receptor)
- Tbxas1 (thromboxane A synthase 1)
- Thbd (thrombomodulin)
- Vcam1 (vascular cell adhesion molecule 1)
- Xdh (xanthine dehydrogenase)

Disease: pulmonary artery disease
An artery disease that is located in the lungs.
Identifier: DOID:60001
Parent terms: is a artery disease; is a lung disease
Child terms with annotated genes: pulmonary embolism (51)
